Organism: Homo sapiens
Source: Enrichr library Rare Diseases AutoRIF Gene Lists
Set type: genes associated with a disease
Resource: https://amp.pharm.mssm.edu/geneshot/

Genes (106):
- ACE (angiotensin I converting enzyme)
- ACP4 (acid phosphatase 4)
- ADORA1 (adenosine A1 receptor)
- ADRA2A (adrenoceptor alpha 2A)
- ADRB2 (adrenoceptor beta 2)
- AMPH (amphiphysin)
- ARC (activity regulated cytoskeleton associated protein)
- ATM (ATM serine/threonine kinase)
- ATR (ATR checkpoint kinase)
- ATXN3 (ataxin 3)
- BAD (BCL2 associated agonist of cell death)
- BAX (BCL2 associated X, apoptosis regulator)
- BCL2L1 (BCL2 like 1)
- BCR (BCR activator of RhoGEF and GTPase)
- BDNF (brain derived neurotrophic factor)
- BID (BH3 interacting domain death agonist)
- CA1 (carbonic anhydrase 1)
- CA2 (carbonic anhydrase 2)
- CA3 (carbonic anhydrase 3)
- CASP3 (caspase 3)
- CAV2 (caveolin 2)
- CDK5 (cyclin dependent kinase 5)
- CEL (carboxyl ester lipase)
- CHAT (choline O-acetyltransferase)
- CIC (capicua transcriptional repressor)
- CIT (citron rho-interacting serine/threonine kinase)
- CNTF (ciliary neurotrophic factor)
- COMT (catechol-O-methyltransferase)
- CPZ (carboxypeptidase Z)
- CYP1A2 (cytochrome P450 family 1 subfamily A member 2)
- CYP2C19 (cytochrome P450 family 2 subfamily C member 19)
- CYP2D6 (cytochrome P450 family 2 subfamily D member 6 (gene/pseudogene))
- CYP3A4 (cytochrome P450 family 3 subfamily A member 4)
- DLG4 (discs large MAGUK scaffold protein 4)
- DRD1 (dopamine receptor D1)
- DRD2 (dopamine receptor D2)
- DRD3 (dopamine receptor D3)
- DRD4 (dopamine receptor D4)
- DSP (desmoplakin)
- EGR1 (early growth response 1)
- F11 (coagulation factor XI)
- FAAH (fatty acid amide hydrolase)
- FGA (fibrinogen alpha chain)
- FOS (Fos proto-oncogene, AP-1 transcription factor subunit)
- FOSB (FosB proto-oncogene, AP-1 transcription factor subunit)
- FST (follistatin)
- GAN (gigaxonin)
- GDNF (glial cell derived neurotrophic factor)
- GFAP (glial fibrillary acidic protein)
- GPI (glucose-6-phosphate isomerase)
- GRK6 (G protein-coupled receptor kinase 6)
- GRM5 (glutamate metabotropic receptor 5)
- GSK3B (glycogen synthase kinase 3 beta)
- H2AX (H2A.X variant histone)
- HAL (histidine ammonia-lyase)
- HEBP1 (heme binding protein 1)
- HP (haptoglobin)
- HPD (4-hydroxyphenylpyruvate dioxygenase)
- HTR2A (5-hydroxytryptamine receptor 2A)
- HTR2C (5-hydroxytryptamine receptor 2C)
- HTT (huntingtin)
- ITCH (itchy E3 ubiquitin protein ligase)
- KY (kyphoscoliosis peptidase)
- LPO (lactoperoxidase)
- MAL (mal, T cell differentiation protein (MAL blood group))
- MALL (mal, T cell differentiation protein like)
- MARCO (macrophage receptor with collagenous structure)
- MSN (moesin)
- MTOR (mechanistic target of rapamycin kinase)
- NFE2L2 (NFE2 like bZIP transcription factor 2)
- NGF (nerve growth factor)
- NMS (neuromedin S)
- NNT (nicotinamide nucleotide transhydrogenase)
- NOS1 (nitric oxide synthase 1)
- NOS2 (nitric oxide synthase 2)
- OMD (osteomodulin)
- PAM (peptidylglycine alpha-amidating monooxygenase)
- PDE10A (phosphodiesterase 10A)
- PDYN (prodynorphin)
- PENK (proenkephalin)
- PGC (progastricsin)
- PINK1 (PTEN induced kinase 1)
- POLE (DNA polymerase epsilon, catalytic subunit)
- POMC (proopiomelanocortin)
- PPP1R1B (protein phosphatase 1 regulatory inhibitor subunit 1B)
- PRKN (parkin RBR E3 ubiquitin protein ligase)
- PSD (pleckstrin and Sec7 domain containing)
- PTGS2 (prostaglandin-endoperoxide synthase 2)
- REN (renin)
- RGS9 (regulator of G protein signaling 9)
- RHO (rhodopsin)
- SCT (secretin)
- SLC18A2 (solute carrier family 18 member A2)
- SLC6A3 (solute carrier family 6 member 3)
- SLC6A4 (solute carrier family 6 member 4)
- SOD1 (superoxide dismutase 1)
- SRI (sorcin)
- TAT (tyrosine aminotransferase)
- TERT (telomerase reverse transcriptase)
- TG (thyroglobulin)
- TLE5 (TLE family member 5, transcriptional modulator)
- TNF (tumor necrosis factor)
- TRPV1 (transient receptor potential cation channel subfamily V member 1)
- TYR (tyrosinase)
- UBC (ubiquitin C)
- VIM (vimentin)

Gene list: Dyskinesia drug induced
